ATP-dependent histone chaperone activity
Saccharomyces cerevisiae S288C, Gene Ontology annotations

Binding to and carrying a histone or a histone complex to unload or deposit it as a nucleosome, driven by ATP hydrolysis.

Identifier: GO:0140674
Parent terms: is a catalytic activity, acting on a protein; is a ATP-dependent chromatin remodeler activity; is a histone chaperone activity
Child terms with annotated genes: ATP-dependent H2AZ histone chaperone activity (2)
Aspect: molecular function
Evidence codes: IEA electronic annotation; IGI genetic interaction

Genes annotated directly (1):
- YTA7 (chromatin segregase YTA7): enables, IGI with SCM3 PMID:32079723; IEA

Further genes annotated to more specific terms (2):
SWC3, SWR1
